Organism: Homo sapiens
Source: Enrichr library Rummagene transcription factors
Set type: gene sets mined from supplementary tables of open-access papers
Resource: https://rummagene.com/

Genes (144):
CTNNB1, XIAP, NCOA4, FZD8, MTOR, RASSF5, BIRC8, E2F2, BIRC3, HIF1A, TCF7L2, STK4, BID, BAX, DAPK3, PLCB4, FH, JUN, HSP90AA4P, ITGA2, PTGER4, SMAD3, HSP90AB3P, BRCA2, FZD3,
MAPK8, GNB1, ABL1, RAC1, DAPK1, RELA, RASGRP1, CDK2, CDKN2A, TP53, SKP2, BCL2, LAMA1, CDKN2B, FZD5, APPL1, GNAI3, GNG12, NKX3-1, NFKB1, GLI3, HSP90AB1, KLK1, BCR, CYCS,
CASP3, AR, EP300, ADCY9, ROCK1, FOS, PPARD, FAS, SMAD4, CASP8, RBX1, FADD, PTEN, GNA12, FOXO1, TPR, HDAC2, WNT7B, GNB2, PIK3R1, NRAS, PIK3R3, E2F1, BIRC5, CTBP2,
PIK3R2, CTNNA1, CHUK, EGLN3, RALBP1, F2R, CCNE1, MAPK9, CXCR4, PTK2, ITGB1, GNB4, ADCY3, STAT5B, HSP90B1, MDM2, CCND1, BRAF, CUL2, SLC2A1, FGF13, GNG4, TRAF1, ROCK2, WNT5A,
TRAF3, NFKB2, CTNNA2, TRAF2, RALA, GNAQ, CKS1B, RB1, LPAR3, RAD51, ZBTB16, CRK, KITLG, SOS2, CKS2, NFKBIA, MSH6, RXRA, BAD, PRKCA, CDK4, FN1, E2F3, CTBP1, CCNE2,
CASP9, WNT10A, LEF1, LAMC1, ADCY1, IGF1R, JAK1, PIK3CD, TRAF5, ITGAV, ITGA6, FZD6, HSP90B2P, HSP90AA1, MAPK1, BCL2L1, STAT3, VEGFA, WNT10B

Gene list: PMC9107748-12014 2022 9352 MOESM3 ESM.xlsx-AR-regulated Cancer genes-Table 5 AR
Study: PMC9107748
